Organism: Homo sapiens
Source: Harmonizome dataset DisGeNET Gene-Phenotype Associations
Set type: phenotype
Association: gene-phenotype associations curated from genetic association studies
Measurement: genetic association by data aggregation from genome-wide association and other genetic association studies

Genes (36):
ACVRL1 ADAM17 ADIPOQ APC ATM AVP BMPR1A BRAF CHEK2 CRP CSF2 CUX1 CXCL8 ENG EPAS1 GREM1 HPS1 IL10RA IL1A IL6 LEP LTF MATN1 PLVAP PTEN
RGN SMAD4 SOD2 SPTLC2 TGFB1 TNF TTC7A WAS WIPF1 XRCC3 XRCC5

Gene set: Hematochezia
The passage of fresh (red) blood per anus, usually in or with stools. Most rectal bleeding comes from the colon, rectum, or anus. (Human Phenotype Ontology, HP_0002573)
Link: https://www.disgenet.org/browser/0/1/0/C0018932
